# melanocortin receptor binding

Organism: Bos taurus
Source: Gene Ontology annotations
Aspect: molecular function
Evidence codes: IBA biological aspect of ancestor

Binding to a melanocortin receptor.

Genes annotated directly (1):
- ASIP (agouti signaling protein): enables, IBA

Further genes annotated to more specific terms (4):
- MRAP2 (melanocortin 2 receptor accessory protein 2)
- MRAP (melanocortin 2 receptor accessory protein)
- AGRP (agouti related neuropeptide)
- POMC (proopiomelanocortin)

Identifier: GO:0031779
Parent terms: is a neuropeptide receptor binding
Child terms with annotated genes: corticotropin hormone receptor binding (2); type 3 melanocortin receptor binding (4); type 4 melanocortin receptor binding (4); type 5 melanocortin receptor binding (2); type 1 melanocortin receptor binding (5)
